Organism: Danio rerio
Source: Alliance of Genome Resources disease annotations
Evidence codes: IEA electronic annotation

Associated genes (2):
- nansa (N-acetylneuraminic acid synthase a): implicated via orthology, IEA based on NANS (Hsa)
- nansb (N-acetylneuraminic acid synthase b): implicated via orthology, IEA based on NANS (Hsa)

Disease: spondyloepimetaphyseal dysplasia, Genevieve-type
A spondyloepimetaphyseal dysplasia that is characterized by infantile-onset severe developmental delay and skeletal dysplasia, including short stature, premature carpal ossification, platyspondyly, longitudinal metaphyseal striations, and small epiphyses and has material basis in homozygous or compound heterozygous mutation in the NANS gene on chromosome 9q22.
Identifier: DOID:0080576
Synonyms: NANS deficiency; SEMDG; SEMD, Genevieve type
Parent terms: is a autosomal recessive disease; is a spondyloepimetaphyseal dysplasia; is a intellectual disability; is a microcephaly; is a Hirsutism; is a Ataxia
